Gene group: Zinc fingers CXXC-type (CXXC)
Species: Homo sapiens
Database: HGNC gene groups
Description: This domain contains eight conserved cysteine residues that bind to two zinc ions. The CXXC domain is found in a variety of chromatin-associated proteins. This domain binds to non-methylated CpG dinucleotides. The domain is characterised by two CGXCXXC repeats. The RecQ helicase has a single repeat that also binds to zinc, but this has not been included in this family. The DNA binding interface has been identified by NMR. References: PMID:23697932, PMID:31626811.
Identifier: HGNC group 136
Parent terms: subgroup of Zinc fingers

Members (12):
CXXC1 CXXC4 CXXC5 DNMT1 FBXL19 KDM2A KDM2B KMT2A KMT2B MBD1 TET1 TET3
